L-tryptophan biosynthetic process
Pseudomonas aeruginosa PAO1, Gene Ontology annotations

The chemical reactions and pathways resulting in the formation of L-tryptophan, the chiral amino acid 2-amino-3-(1H-indol-3-yl)propanoic acid; L-tryptophan is synthesized from chorismate via anthranilate.

Identifier: GO:0000162
Synonyms: aromatic amino acid family biosynthetic process, anthranilate pathway; L-tryptophan anabolism; L-tryptophan biosynthesis; tryptophan formation
Parent terms: is a aromatic amino acid biosynthetic process; is a indolalkylamine biosynthetic process; is a erythrose 4-phosphate/phosphoenolpyruvate family amino acid biosynthetic process
Aspect: biological process
Evidence codes: IBA biological aspect of ancestor; IDA direct assay; IEA electronic annotation; IMP mutant phenotype; NAS non-traceable author statement

Genes annotated directly (7):
- trpA (tryptophan synthase subunit alpha): involved in, IDA PMID:3127651; NAS PMID:3127651; IBA; IEA
- trpB (tryptophan synthase subunit beta): involved in, NAS PMID:3127651; IEA; IBA
- trpC (indole-3-glycerol phosphate synthase): involved in, IMP PMID:22555873; IBA; IEA
- trpD (anthranilate phosphoribosyltransferase): involved in, IEA; IBA
- trpE (anthranilate synthase component I): involved in, IMP PMID:2153661; IEA; IBA
- trpF (N-(5'-phosphoribosyl)anthranilate isomerase): involved in, IEA; IBA
- trpG (anthranilate synthase component II): involved in, IMP PMID:2153661; IBA; IEA

Genes annotated directly: involved in, IBA (4):
phnA, phzE1, pabB, phnB
